Organism: Rattus norvegicus
Source: Alliance of Genome Resources disease annotations
Evidence codes: IEA electronic annotation

Associated genes (1):
- Agrn (agrin): implicated via orthology, IEA based on AGRN (Hsa), Agrn (Mmu)

Disease: congenital myasthenic syndrome 8
A congenital myasthenic syndrome characterized by autosomal recessive inheritance of prominent defects of both the pre- and postsynaptic regions and muscle weakness that has material basis in homozygous or compound heterozygous mutation in the AGRN gene on chromosome 1p.
Identifier: DOID:0110657
Synonyms: CMS8; CMSPPD; congenital myasthenic syndrome 8 with pre- and postsynaptic defects; congenital myasthenic syndrome due to agrin deficiency; congenital myasthenic syndrome, with pre- and postsynaptic defects
Parent terms: is a autosomal recessive disease; is a congenital myasthenic syndrome
